Organism: Caenorhabditis elegans
Source: GTRD 18.06
Method: at least one ChIP-seq meta-cluster of the factor in the promoter, -1000 to +100 bp from the transcription start site

Bound genes (1784):
ife-2 F17C8.10 col-185 nrde-2 F01D5.14 nspc-17 F02D10.t2 mnk-1 pde-12 Y41D4A.4 W06H8.17 E02H1.1 F11A10.9 T02E1.9 Y59E1B.5 mir-58.1 F55A11.11 citk-1 F15G9.8 21ur-14516 F58G1.12 Y71H2AM.20 rpl-31 21ur-11187 Y54E10BR.2
C14A11.9 D1046.11 21ur-7544 C46C2.8 F41A4.t1 akir-1 uggt-1 F54H12.9 rpl-36 F02H6.t1 Y37B11A.5 C04A2.t1 chmp-7 F38E11.9 mir-2214 mpz-5 rps-18 sly-1 H09I01.4 F07A11.15 ZK265.11 atg-18 bli-6 T06D8.9 adm-2
cutl-23 dpy-27 elof-1 F33H2.3 hsp-3 C08D8.3 C05G6.t1 R04D3.t2 dad-1 ZK643.2 dpm-3 nifk-1 C05D2.16 lpd-9 sym-3 tba-2 pqn-87 C16B8.t3 21ur-6715 mdt-22 sec-61.A ZK1321.4 Y17D7C.3 rab-18 phm-2
otub-2 W05H9.4 F54F2.13 cmk-1 tag-65 swsn-3 F27C1.16 puf-9 unc-11 F01D5.12 sws-1 21ur-97 tag-353 T23H4.t1 F31D4.2 vha-3 sti-1 T04C12.18 F01G4.6 F59C6.19 F08G2.5 M88.10 mrpl-17 K04G7.1 T06C12.16
Y71F9AM.7 F56G4.6 T10B10.4 cyl-1 cox-5B rpl-9 pqn-21 rpl-6 lin-49 C10C6.8 acs-4 F22F1.3 F28D1.13 D2096.14 rps-28 eef-1A.2 rsp-5 apt-9 21ur-10649 fkb-1 C18H7.16 F40F9.14 21ur-2888 W04D2.14 21ur-6749
pdtf-1 rpl-5 F41D9.t3 rps-21 rpl-18A F32A6.12 zfp-1 scc-2 tmed-10 nuo-2 polh-1 F44A2.t1 K07D4.2 sip-1 mir-52 Y49F6B.2 ech-2 rbg-1 C02F12.t1 mak-2 T09B4.t2 asb-2 kvs-3 mrps-28 C17C3.22
cert-1 21ur-8258 lin-9 madf-9 mev-1 eelo-2 21ur-8662 cacn-1 cox-5A C45G9.11 Y75B8A.31 W03C9.9 C33A12.3 C42D8.t1 npp-18 spcs-3 F07H5.5 sma-2 phf-14 C26F1.14 F41A4.3 C17H12.35 C34C12.8 F38E9.8 ins-39
21ur-15099 K09A11.t1 wrt-3 ucr-2.1 21ur-592 21ur-9015 mppb-1 Y73B6BL.29 rfc-4 rbm-39 R04A9.t1 C09H10.13 W01H2.11 T27A3.12 rte-1 C52E4.14 Y23H5B.7 21ur-7899 W08E12.7 F37F2.2 C46F11.7 F12F6.13 ufd-2 sup-5 mir-55
glo-4 C34D10.1 sna-3 F55G7.1 21ur-3838 sar-1 unc-85 21ur-10941 Y15E3A.13 pfd-1 cdk-9 unc-40 K08B12.6 spgt-1 vha-8 C02B10.3 unc-26 Y38F2AR.16 F39B2.14 F54C9.16 K08E7.12 K04C2.11 mvk-1 rpsa-1 F54C9.14
E01A2.9 K07C10.2 hrpk-1 F28F8.t3 lias-1 C14B9.t2 Y43B11AR.7 lin-28 rnf-121 mans-3 C14F11.26 erh-1 21ur-14051 lmp-1 fib-1 F10E9.5 W06H8.15 F20D1.3 T19B4.9 kin-1 ash-2 R151.12 Y37A1B.t1 21ur-15409 gpap-1
Y82E9BR.30 tag-280 atp-1 spn-4 T10B10.11 taf-3 C08D8.6 cup-2 nhr-142 C34B4.2 F09A5.11 21ur-14027 Y71H9A.9 21ur-5389 rheb-1 maph-1.1 pola-1 ccar-1 fbxb-72 R06C1.8 W01C9.6 F26F4.14 T08B2.13 C42D8.14 ptrn-1
Y75B8A.49 M01H9.3 F17C11.15 btf-1 tmem-107 K02D7.t1 spk-1 Y38A10A.10 rbc-2 mog-4 21ur-3718 F46B6.15 nurf-1 rpn-3 ZK970.11 ekl-4 Y71G12B.44 kgb-1 F25H2.15 sec-24.1 Y48B6A.21 ubxn-3 vig-1 C33A12.4 rps-11
ify-1 unc-37 scpl-3 21ur-944 ZK287.12 ags-3 F14B8.t1 rpn-2 C07E3.15 nap-1 T25E4.t1 K07C10.6 R01H5.2 M7.15 F42F12.t1 C24H11.13 F22B3.16 fdx-2 ipla-3 rplp-2.1 21ur-13979 F36A2.7 meic-1 C14F5.10 prp-40
21ur-10927 ZK816.3 lem-2 fbxb-58 K02F2.11 acl-1 mcrs-1 H14E04.2 F41D9.t2 F42A10.5 W02H5.17 C14F11.14 Y106G6H.16 act-1 F09E5.11 idhb-1 alg-5 21ur-10205 C26C6.12 ZK1290.22 B0041.8 cct-1 W06H8.5 hrpa-1 C17H12.2
abcf-2 C27C12.1 rbf-1 mgrn-1 nosr-1 W06H8.6 T01C8.9 F08G12.3 21ur-15210 mtm-5 C24G6.10 T20F7.1 C26C6.13 W04D2.7 smu-2 mrpl-45 T23G11.11 smg-8 T04A8.8 ZC506.1 21ur-11631 sucl-1 hrpf-2 mex-1 Y39B6A.43
rga-8 panl-3 dld-1 21ur-10524 mrpl-12 W05B2.8 cox-4 C02F4.10 T06D8.11 C24G6.12 nmad-1 zip-4 21ur-1357 usp-39 F12F6.14 K10H10.11 21ur-4913 F46H5.2 F02D10.14 fahd-1 ain-1 K10C3.10 B0393.10 21ur-13318 21ur-2361
jtr-1 intk-1 T24H10.1 mir-354 21ur-4553 Y37A1B.336 npp-14 F54A3.10 Y7A9D.62 swp-1 K07A1.t1 tsr-2 ZK792.10 C14F11.t1 Y38F2AL.8 tmem-39 C23G10.7 Y57E12AL.1 cap-2 21ur-4225 snr-4 21ur-1261 ZK973.8 cct-7 F26E4.16
Y54G11A.2 W03C9.11 rsp-1 gex-3 W02B3.3 T06H11.17 T15B12.t1 F47F6.13 F22D3.7 K11H12.13 21ur-5279 hmg-6 apb-1 utx-1 C26D10.4 F52H2.5 cul-4 K04F10.1 hcp-6 F21C10.10 taf-4 par-2 ppm-2 aak-2 klp-13
tbb-1 Y75B8A.23 C14F11.29 K04F10.7 B0244.t2 nra-2 F53F10.7 C52B9.16 pcmd-1 mcm-10 F32D8.14 lin-46 lig-4 F16A11.13 21ur-5629 eat-6 H06I04.8 cyc-1 Y34D9A.8 C45G9.2 rme-1 btbd-10 pas-4 T14B4.3 C33G3.t2
metl-1 ran-1 C04A11.t1 pdi-3 trr-1 D2021.6 fbxb-85 mcm-4 ears-2 rsl-24D1 F26E4.14 C24H12.4 sbt-1 ran-4 C14F11.31 D2021.5 21ur-13033 R186.8 mrg-1 eif-3.I Y48C3A.20 H06I04.9 slc-25A42 col-38 ndk-1
T10B5.13 manf-1 set-4 T06G6.13 rps-3 ccch-3 mpz-3 F35F10.1 F38A5.2 snrp-40.1 F20G2.7 emb-1 T18D3.t1 C06G1.t1 F27D4.7 cpt-2 his-37 rps-27A let-630 F13A7.14 ztf-7 F47B8.3 ZK688.5 Y97E10AR.1 ZC455.t1
nath-10 C16D9.11 C06A1.9 his-68 W01D2.9 mtcu-2 B0212.7 vps-32.1 zwl-1 aco-2 B0361.13 ZK484.10 uri-1 nfya-1 dnj-9 T23H2.3 usp-48 T19C3.11 enee-1 B0432.10 21ur-4138 vha-13 nhr-49 F02D10.12 Y71G12B.30
M106.6 jhdm-1 mep-1 F55A11.13 W03C9.t1 tag-124 memb-1 K12H4.5 atp-2 reps-1 Y105C5B.19 Y38F2AL.12 K08F11.7 imp-2 C51F7.4 gcy-33 C14B9.13 cku-80 wshc-2 his-32 AH9.7 wbp-4 lis-1 LLC1.120 ric-7
C53C11.7 sls-2.8 T28B4.14 lpd-7 C37C3.16 F25D7.9 21ur-13202 pqn-59 pbrm-1 F16A11.5 Y87G2A.1 B0212.t1 mrpl-49 tsp-21 dhs-2 C09B7.2 21ur-1581 seip-1 F59C12.10 R04F11.2 F57A10.2 syx-5 smu-1 Y75B12B.12 F56C3.t1
T10B5.4 Y71G12B.13 F18C5.13 paa-1 21ur-844 nduf-11 T20D4.13 F53F8.t1 T21B4.19 C17H12.31 F09B9.t1 rpl-15 scyl-1 mdf-2 K07A1.19 M01H9.6 gmeb-1 K04C2.t1 WBGene00195249 Y4C6B.t1 rpr-1 M01E5.t1 F02H6.72 T01H3.8 bag-1
rpl-36A rpl-7A romo-1 pqn-20 mrpl-40 K02A4.t1 zipt-9 ceh-39 W06B11.9 C37H5.16 fau-1 unc-69 nduf-7 lmtr-3 vps-72 sls-2.1 rps-23 Y57A10A.38 rps-4 Y73B3A.23 hsp-90 sta-1 21ur-11780 T09B4.t1 hsp-110
WBGene00017915 osgn-1 dnj-11 rpl-24 mir-54 T26C11.t1 hmg-1.2 D1007.20 ZK899.10 F56F3.10 F25D1.11 Y24D9A.9 ZK678.11 21ur-12859 cnk-1 21ur-3019 col-71 Y65B4BR.10 R106.8 F32D8.13 T04D3.t4 dot-1.1 npp-6 rab-7 hpo-29
T24B8.7 arf-1 srh-16 akap-17A F36H1.13 21ur-13616 R07E4.5 W09B6.4 F25H9.7 F44E7.4 rps-24 C51E3.12 tin-9.2 sms-2 adr-1 erfa-3 czw-1 dyn-1 ngat-1 W06B11.7 ZC13.1 K04C2.t3 F55G7.6 Y41D4B.4 Y15E3A.8
ima-2 W04C9.4 F09C8.2 rpl-28 cye-1 vab-10 R04E5.8 ubc-25 R04D3.t3 daf-19 spcs-2 F56B3.11 mir-56 ZK20.9 rad-54.L2 C52E4.7 htz-1 ZK287.7 ergi-3 D2024.4 C56C10.15 exos-4.1 F42C5.16 math-33 ZK622.8
K11H12.12 F57F5.7 ostf-4 F09G2.2 C02B4.3 mrpl-23 Y53F4B.47 rbg-3 21ur-9818 Y43F8B.2 ran-5 nhl-2 tag-340 bet-2 T10B9.12 21ur-6651 Y54G11A.17 R07E5.7 rpb-7 B0365.10 hpo-9 plp-2 21ur-8889 D1046.t1 K04C2.10
W03H9.2 rps-14 unc-50 F58A3.6 Y37A1B.333 usp-4 rgef-1 ecps-1 teg-1 srpr-1.2 cdk-7 C01C4.5 C30E1.9 hst-6 21ur-6396 cyc-2.1 K02B9.6 21ur-11966 Y39E4B.6 21ur-8796 F29A7.4 oga-1 21ur-10291 21ur-8837 sri-5
21ur-6602 E02D9.1 C27H6.5 ZK643.9 rps-15A ntl-2.1 K06H7.2 C29F7.t2 D1046.6 ipla-6 R05G6.5 21ur-14724 fkh-7 21ur-409 F30H5.4 K11D2.4 M163.13 Y111B2A.12 linc-92 R151.11 rde-2 lin-66 ubq-2 Y57G11C.3 F32E10.10
atf-6 Y71D11A.7 myrf-1 egl-21 malt-1 Y53G8AM.8 ZK816.9 nhr-255 idhg-1 ruvb-2 Y38A10A.8 sgt-1 copz-1 C03B1.16 sdc-2 unc-36 his-31 aqp-9 xnd-1 C14F5.11 21ur-5470 glit-1 drap-1 F15G9.t1 Y75B12B.16
T23F11.10 abtm-1 F08G2.13 xbp-1 prel-3 mdl-1 lst-5 Y39G8B.2 fipr-17 nol-58 F09E5.18 bud-31 ubl-5 21ur-10079 pde-4 coa-3 C17H12.32 wdr-23 F44E5.5 Y39G10AR.11 M163.12 21ur-12120 T03F7.8 F32A6.t1 21ur-3341
rpt-2 T21B4.18 F17E5.2 T14F9.13 ZK287.11 F21D5.7 Y53F4B.48 C04A2.11 nduc-2 ppcd-1 C33G3.12 fbxa-90 F59C6.15 Y119C1A.1 ZK563.t1 C37C3.2 Y48A6C.4 ubxn-2 Y34D9A.3 F35D11.4 DL2.1 klp-18 rab-5 cfim-1 atf-4
F10E9.7 lnp-1 T04F8.2 rpb-11 Y47D3A.1 21ur-10547 ZK563.8 M117.11 simr-1 F20D12.10 M03C11.3 prp-19 T23G11.12 ZK899.9 F44E5.4 T19A6.1 21ur-2072 ZK1290.5 21ur-62 mig-38 hmg-11 Y62F5A.12 C53C7.t1 ptl-1 aip-1
unc-33 K08E7.11 cec-1 Y39A1A.29 21ur-4621 cdc-48.1 cri-1 T19B4.8 F54E7.10 rsp-8 prp-8 K10B3.5 mrps-7 eel-1 cept-2 T28B4.t1 Y41E3.459 klp-11 ahsa-1 M02F4.t2 ufd-3 crh-2 21ur-6489 act-2 knl-3
Y59A8B.24 rbd-1 F29C4.12 exos-8 T27A8.8 ctf-4 F27C1.2 ZK816.8 zfr-1 E03E2.t1 nduf-2.2 nbet-1 mrpl-55 Y4C6B.3 tbc-14 Y82E9BR.t1 Y34B4A.7 ZK622.t1 M01E5.8 F59C12.t3 famh-136 F54D5.9 C17C3.23 snr-3 F36A2.9
F22D3.4 R12E2.18 nucb-1 Y37E3.20 21ur-14492 ZK994.7 pafo-1 sec-61.G K07C5.13 srpa-68 Y55F3AR.2 csb-1 bath-36 F31F7.6 nmat-2 C54E4.10 T23F6.3 mir-353 Y82E9BR.27 rpa-2 C26E6.16 gob-1 rps-15 21ur-5535 lgg-1
mcm-3AP pdp-1 mdt-1.2 kbp-4 F09E5.9 ntl-11 npp-7 sel-10 K08E7.t1 epc-1 T22A3.t1 akt-2 K11H12.8 unc-14 F12F6.11 rps-3A 21ur-13751 F16A11.9 cmtr-1 C18B12.4 bop-1 rsr-1 R04F11.5 C37A2.8 F54E4.10
F21C10.3 rpn-9 rpl-38 C27D6.14 Y41C4A.17 E04F6.6 pash-1 Y39A1A.22 dpy-23 C05D2.17 atx-2 K10D2.5 C18B12.14 D1007.22 lin-35 fbxl-2 F58G1.11 trap-2 dli-1 hlh-30 epg-7 K08B12.7 B0334.12 zfp-3 mes-2
Y105C5A.1272 hyls-1 hex-3 sto-4 pcaf-1 F20D12.12 W06H8.16 F59C12.9 F25D7.11 Y7A9D.63 ugt-18 21ur-10890 ifet-1 algn-5 cogc-2 perm-3 C34B7.1 ndua-8 rps-10 rpl-22 frg-1 ndx-6 csn-1 atad-3 K06A4.13
C04G6.12 trm-2A his-67 F13D11.9 F59A7.8 glr-6 linc-50 F13C5.2 hat-1 VF15C11L.2 ucr-2.2 rpl-35 C34G6.13 acin-1 tim-1 unc-108 Y38F2AL.10 dlc-1 epg-9 ZK622.4 F32D8.5 F21F12.2 K02B9.9 R11.t3 his-24
W04C9.2 K05C4.7 asg-2 epg-6 F02C12.3 Y53C12B.1 let-70 nep-26 K02D7.8 F18C5.t1 hxk-3 F13H8.2 C16C10.4 Y37E3.29 nhr-32 praf-3 F41D9.t1 Y7A9D.65 W03F9.1 ttc-7 T04C12.24 wapl-1 aps-1 21ur-7304 R07E5.16
F54C9.12 Y71G12B.37 eef-2 F54E4.6 C40H5.13 21ur-13723 B0205.9 F16A11.7 C26C6.14 C15C6.3 smr-1 rsp-6 21ur-2298 ints-4 21ur-8660 gmps-1 cpr-9 F32A11.1 W01G7.4 hel-1 21ur-6692 fust-1 21ur-15640 21ur-12119 npp-8
R01B10.7 Y51H4A.939 R01H5.t1 hmgs-1 C18B12.9 B0546.4 clpp-1 F54D5.22 B0523.6 sup-7 cec-5 spas-1 K04B12.8 C36B1.16 C46F11.8 clec-53 lst-6 21ur-2953 uncp-18 F12D9.t2 21ur-8961 misc-1 thoc-5 mir-5549 rpl-41.2
rib-2 K08F11.6 K04B12.2 pinn-1 edc-4 C37H5.5 lev-9 C47E8.4 ccz-1 C18B2.4 B0041.9 T27E9.2 sdha-1 Y48A6B.3 C07H6.2 snx-13 C51F7.3 spe-48 H41C03.3 rpl-23 21ur-8481 T28B8.1 C09E7.7 ZC455.14 rbm-7
Y105C5A.1268 nol-56 T27D1.4 M04B2.11 tre-1 F54E7.11 C47D12.2 vps-51 T26C11.10 unc-76 F49D11.t2 C16H3.3 F52C9.t1 C56C10.14 eif-3.C W06H8.14 F42C5.14 C34C12.2 F40F11.3 mir-8186.2 unc-112 W09G10.t1 F57B10.17 thoc-7 sluh-7
zip-2 rae-1 dhs-25 linc-73 Y59E9AL.36 F38E11.10 F48G7.4 npr-23 gfi-3 21ur-3995 larp-1 cts-1 F40F11.6 pqn-70 ppk-3 clsp-1 F49D11.t1 R13A5.16 rps-12 nuo-1 cebp-1 ppm-1.A pals-22 dbt-1 F30A10.9
linc-78 Y67D8A.7 cav-2 F09B9.7 cyn-10 pfd-3 sax-1 T24B8.12 snt-4 21ur-5867 C08F8.13 Y34B4A.15 pir-2 W02H5.2 F54C9.17 F40F9.15 mtm-3 eef-1A.1 pqbp-1.2 kin-29 F44E7.17 maa-1 F09E5.3 M163.15 cnnm-2
spr-2 F32B4.t1 R160.11 F54D5.18 mrpr-1 mrps-17 21ur-10433 mlcd-1 cyn-4 tag-281 col-72 eef-1B.1 W09D6.t2 Y37A1B.337 R12C12.13 hpr-17 gsa-1 rpb-3 dkc-1 mut-15 plrg-1 vbh-1 Y23H5B.10 cyn-1 F53A2.9
dhs-8 R04E5.9 rps-26 K02A6.3 F38G1.t2 C27F2.9 madf-11 B0412.6 pph-4.1 cap-1 wwp-1 micu-3 icd-1 set-21 H06A10.t1 R06C1.10 sop-2 T07A9.12 vha-12 eor-2 F33C8.7 21ur-2237 T25C12.7 eif-3.E F44A2.10
F49D11.13 C16H3.6 ubc-3 F44E5.14 mrps-35 R13G10.5 selt-1.1 C24H11.t1 nhr-48 fkb-6 ZK678.t1 C18A11.13 Y57E12AL.6 C09H10.11 C53B7.8 ZK994.t2 F09G2.14 rab-3 lrk-1 ddp-1 vps-60 lin-53 C49A9.10 vpr-1 mif-4
C16B8.t2 F52C9.10 F48A11.4 rpl-12 hsp-6 npp-3 W02C12.4 R07E4.3 srpr-1.1 F44E7.9 R12E2.13 F16B12.6 C37A2.t1 T10B9.11 B0511.17 cbp-1 B0412.7 otub-1 vdac-1 pcrg-1 dhhc-7 C53C7.t2 efl-1 twk-5 M163.19
sls-2.4 K07C5.3 Y7A9D.t2 W06H8.12 atp-3 R10E11.10 mdt-9 ugtp-1 spd-1 K01G5.10 T26G10.1 K07D4.1 mom-1 R11.t2 dhhc-14 wee-1.3 eas-1 wip-1 K06A4.t1 C27C12.4 pdhk-2 F12F6.17 Y48G8AL.19 T10B5.3 F55A11.10
cdc-6 R05F9.14 tif-1A phip-1 Y37B11A.3 sup-6 rpl-11.2 Y41D4A.6 C37H5.15 T08B2.t1 hst-2 rsu-1 F55G7.t2 F53C11.5 R186.3 W03G11.t1 nos-3 T07H6.t2 Y48C3A.25 C15F1.15 ubc-7 Y67H2A.2 F42F12.14 21ur-3962 ZK265.10
Y75B12B.11 T25E4.3 M04F3.4 sre-23 sec-3 sax-2 cpf-2 C15C6.t1 cul-3 Y74C9A.6 hsp-60 rpl-14 lin-59 R06C1.4 hsr-9 K07C5.11 W03F8.4 miz-1 slrp-1 F56C9.10 set-16 C25D7.18 dnj-14 unc-115 gldi-8
mics-1 tasp-1 jmjd-4 set-26 ekl-5 eif-3.B Y4C6B.98 mir-90 apa-2 cgh-1 C24H11.2 C02F5.15 vha-1 Y39G10AR.26 smrd-1 K02A4.9 syf-2 cdk-11.2 jun-1 bath-42 sqd-1 F54D10.5 21ur-6279 T21B4.t1 21ur-6721
F47G6.t1 C52E4.8 Y49F6B.8 C08B11.13 dnj-13 npp-12 W01D2.3 21ur-15024 T26A8.6 micu-1 F29C4.t1 Y37A1B.332 F02D10.11 attf-2 F40F11.5 21ur-14806 sls-2.9 F27C1.17 coel-1 21ur-12807 cids-2 Y24D9A.10 21ur-7330 B0393.12 K02A4.4
din-1 rpl-23A.2 F41D9.15 C40H5.t1 DL2.2 wac-1.1 sup-35 tbc-18 F47F6.15 21ur-4616 R11.t1 jmjd-1.2 lntl-1 C26B2.7 F52B5.9 snt-2 T14F9.t1 F56F3.11 Y38F2AR.14 mir-53 C18D11.3 F33C8.9 haf-3 mrpl-28 swsn-6
W09C5.9 Y39A1A.21 rpl-29 serp-1.1 F57F5.t1 mig-5 pfd-6 W02H5.11 F02E9.5 C30C11.14 Y18D10A.3 ZK899.t1 tent-5 Y62E10A.20 egg-5 21ur-3160 clh-5 enpl-1 lmd-2 ZK643.5 T06G6.15 rbm-25 txdc-9 mcd-1 T27A3.9
C16H3.t1 F48E8.8 T06H11.t2 tomm-20 lin-7 F35A5.8 H06A10.3 21ur-1867 nduv-3 W03C9.5 R12C12.6 F38E11.14 mrps-21 smy-2 mdt-6 mdt-18 suco-1 arrd-19 C18E9.5 atg-16.1 Y59A8B.37 ndab-2 immt-1 WBGene00016041 F27D4.4
21ur-3824 eef-1G phb-2 thum-1 rpl-4 T06H11.18 spe-39 W04C9.6 Y94H6A.3 nhr-47 F14B4.t1 M02F4.t1 Y17G9B.5 C46C2.11 T28D6.5 F47G4.9 F31F7.5 21ur-15028 F40B5.2 supr-1 C06A5.3 col-63 lin-13 mir-5595 ced-9
top-2 ska-3 szy-20 taf-12 hxk-2 21ur-9319 F59C6.18 Y25C1A.8 unc-16 rpl-3 klc-1 Y22D7AL.10 rps-29 W09D6.10 pdi-6 Y87G2A.18 21ur-1645 Y17G7B.18 srpr-2.1 Y67D8A.6 Y43F8C.22 nol-10 F25B4.4 T24B8.22 W09D6.t1
rps-17 F53F8.10 gclm-1 ZK20.8 enu-3.1 C26F1.13 imb-3 wve-1 arrd-21 21ur-11151 Y39A1A.28 Y18D10A.4 F29B9.11 ceh-38 lin-54 21ur-13550 crt-1 R107.5 Y67D8C.16 Y77E11A.7 twf-2 hrpu-2 madd-3 C36E8.11 F42D1.t1
cls-2 C04C11.8 ant-1.1 bmy-1 ddx-17 21ur-10710 pab-2 sls-2.2 pix-1 pabp-2 mir-2 linc-118 mdt-19 C02B4.t1 F37F2.4 mask-1 C14F11.16 Y59E1B.t2 par-5 Y111B2A.34 C34E10.10 T22C1.1 D1005.4 cox-6B Y119D3B.12
F26F2.7 F38H4.15 Y59C2A.3 W08G11.6 T03G6.t1 Y73B6BL.t1 egl-30 dnj-19 dnsn-1 Y39A1A.t1 VF15C11L.1 nhr-40 ZK1010.10 T14G11.1 ubql-1 trap-3 F10E9.4 M117.12 T20B12.12 ahcy-1 scpr-1 21ur-10581 ttll-4 F28F8.12 snr-1
sec-61.B T03F7.14 sac-2 R13A5.7 atp-5 sco-1 B0348.10 chaf-2 F55A11.1 popl-1 T22A3.11 smo-1 mrpl-15 rme-4 rps-20 C15C6.5 Y39B6A.37 acy-1 penr-1 mekk-3 T26A5.10 Y73B6BL.283 dnbp-1 hach-1 T06D8.17
cel-1 K01G5.11 spc-1 C36E6.2 ech-5 coq-3 dnj-28 T28F4.1 C26F1.3 num-1 Y37A1B.334 rpl-37A rpn-11 F10D7.5 C02B4.13 ift-81 spat-2 nsf-1 C17G1.9 tag-325 C37C3.9 aipl-1 21ur-7955 cct-8 pqn-51
C27H5.9 attf-3 K10H10.14 gst-27 21ur-6358 F47D12.9 sqv-3 F29G9.10 gpa-7 timm-23 ztf-9 F13D12.11 ani-1 Y82E9BR.3 21ur-13268 T04A8.17 C32D5.11 W04D2.4 ubc-9 T13C5.6 mrck-1 rps-19 21ur-10734 C08F8.9 C01G10.7
drr-2 Y39G10AR.24 F53H4.4 spd-5 pkhm-2 cpsf-1 Y55B1AR.2 abcf-3 T24H10.11 hsp-1 21ur-12279 ile-2 rpl-32 iff-2 ZK484.9 hrpu-1 rpl-39 ska-1 clu-1 H09I01.2 M04B2.12 agt-2 F59C12.11 pcn-1 vha-15
21ur-12468 rsp-2 uba-5 swsn-7 F15G9.t2 F13D11.13 sym-4 D1005.10 cyn-7

Factor: rbr-2 (Lysine-specific demethylase rbr-2)
